Organism: Homo sapiens
Source: Probes & Drugs

Targets (11):
- HDAC2 (histone deacetylase 2): biochemical pActivity 4.63
- HDAC6 (histone deacetylase 6): biochemical pActivity 4.63
- HDAC1 (histone deacetylase 1): biochemical pActivity 4.63
- HDAC5 (histone deacetylase 5): biochemical pActivity 4.63
- HDAC4 (histone deacetylase 4): biochemical pActivity 4.63
- HDAC11 (histone deacetylase 11): biochemical pActivity 4.63
- HDAC8 (histone deacetylase 8): biochemical pActivity 4.63
- HDAC3 (histone deacetylase 3): biochemical pActivity 4.63
- HDAC10 (histone deacetylase 10): biochemical pActivity 4.63
- HDAC9 (histone deacetylase 9): biochemical pActivity 4.63
- HDAC7 (histone deacetylase 7): biochemical pActivity 4.63

Compound: Trichostatin C
